Organism: Homo sapiens
Source: miEAA, miRTarBase mature

microRNAs (15):
- hsa-let-7c-5p
- hsa-miR-130b-5p
- hsa-miR-1468-3p
- hsa-miR-216b-5p
- hsa-miR-218-5p
- hsa-miR-3124-3p
- hsa-miR-335-5p
- hsa-miR-4311
- hsa-miR-4753-3p
- hsa-miR-485-5p
- hsa-miR-6758-5p
- hsa-miR-6856-5p
- hsa-miR-6868-3p
- hsa-miR-8063
- hsa-miR-98-5p

microRNA set: CDC42BPA
